X11-like protein binding
Rattus norvegicus, Gene Ontology annotations

Binding to X11-like protein, a neuron-specific adaptor protein.

Identifier: GO:0042988
Synonyms: X11L binding
Parent terms: is a protein binding
Aspect: molecular function
Evidence codes: ISO sequence orthology

Genes annotated directly (1):
- Clstn1 (calsyntenin 1): enables, ISO
